microRNA set: positive regulation of synaptic transmission (GO:0050806)
Species: Mus musculus
Database: miEAA, GO Annotations indirect mature

microRNAs (46):
- mmu-let-7b-5p
- mmu-miR-122-5p
- mmu-miR-125b-5p
- mmu-miR-129-5p
- mmu-miR-136-5p
- mmu-miR-149-5p
- mmu-miR-15a-5p
- mmu-miR-17-5p
- mmu-miR-190a-5p
- mmu-miR-19a-3p
- mmu-miR-19b-3p
- mmu-miR-204-5p
- mmu-miR-211-5p
- mmu-miR-216a-5p
- mmu-miR-216b-5p
- mmu-miR-21a-3p
- mmu-miR-223-3p
- mmu-miR-24-3p
- mmu-miR-26a-5p
- mmu-miR-296-3p
- mmu-miR-297a-5p
- mmu-miR-298-5p
- mmu-miR-301b-3p
- mmu-miR-30e-5p
- mmu-miR-324-3p
- mmu-miR-329-3p
- mmu-miR-33-5p
- mmu-miR-339-5p
- mmu-miR-340-5p
- mmu-miR-34a-5p
- mmu-miR-34b-5p
- mmu-miR-351-5p
- mmu-miR-362-3p
- mmu-miR-362-5p
- mmu-miR-425-5p
- mmu-miR-451a
- mmu-miR-466i-3p
- mmu-miR-541-5p
- mmu-miR-547-3p
- mmu-miR-758-3p
- mmu-miR-760-5p
- mmu-miR-7a-1-3p
- mmu-miR-7a-2-3p
- mmu-miR-7a-5p
- mmu-miR-7b-5p
- mmu-miR-9-5p
